Structure: Z4.aapaaap male
Species: Caenorhabditis elegans
Database: Alliance of Genome Resources curated wild-type expression
Description: Vas deferens cell of pedigree Z4.aapaaap.
Identifier: WBbt:0004716
Parent terms: is a gon male vdef 1L; is a gon male vdef 4L

Genes expressed here (1):
- lin-29 (C2H2-type domain-containing protein;Zinc finger transcription factor lin-29): (Nematoda Life Stage, immunohistochemistry) PMID:9986728
